branching involved in blood vessel morphogenesis (GO:0001569)
Homo sapiens, miEAA, GO Annotations indirect mature

microRNAs (403):
hsa-let-7b-5p hsa-let-7f-2-3p hsa-miR-1-3p hsa-miR-1-5p hsa-miR-100-5p hsa-miR-101-3p hsa-miR-101-5p hsa-miR-106a-5p hsa-miR-106b-5p hsa-miR-107 hsa-miR-1185-1-3p hsa-miR-1185-2-3p hsa-miR-1200 hsa-miR-1203 hsa-miR-1207-5p hsa-miR-122-3p hsa-miR-1225-3p hsa-miR-1226-3p hsa-miR-1228-5p hsa-miR-122b-5p hsa-miR-1236-3p hsa-miR-124-3p hsa-miR-1247-3p hsa-miR-1250-3p hsa-miR-1252-3p
hsa-miR-1253 hsa-miR-125a-3p hsa-miR-125a-5p hsa-miR-125b-5p hsa-miR-126-3p hsa-miR-126-5p hsa-miR-1276 hsa-miR-1277-5p hsa-miR-1288-3p hsa-miR-129-5p hsa-miR-1292-3p hsa-miR-1293 hsa-miR-1304-3p hsa-miR-1305 hsa-miR-1307-3p hsa-miR-130a-3p hsa-miR-130b-3p hsa-miR-133a-3p hsa-miR-134-5p hsa-miR-140-3p hsa-miR-140-5p hsa-miR-141-5p hsa-miR-142-3p hsa-miR-142-5p hsa-miR-145-5p
hsa-miR-1470 hsa-miR-1471 hsa-miR-147a hsa-miR-148a-3p hsa-miR-150-3p hsa-miR-150-5p hsa-miR-152-3p hsa-miR-153-5p hsa-miR-155-5p hsa-miR-15a-5p hsa-miR-15b-5p hsa-miR-16-1-3p hsa-miR-16-5p hsa-miR-17-3p hsa-miR-17-5p hsa-miR-181a-5p hsa-miR-181c-5p hsa-miR-1827 hsa-miR-183-3p hsa-miR-185-5p hsa-miR-186-5p hsa-miR-18a-3p hsa-miR-18a-5p hsa-miR-1909-3p hsa-miR-1910-3p
hsa-miR-1913 hsa-miR-193b-3p hsa-miR-195-5p hsa-miR-196a-5p hsa-miR-196b-5p hsa-miR-199a-3p hsa-miR-199a-5p hsa-miR-19a-3p hsa-miR-19b-1-5p hsa-miR-19b-3p hsa-miR-200a-3p hsa-miR-200a-5p hsa-miR-200b-3p hsa-miR-200c-3p hsa-miR-202-5p hsa-miR-203a-3p hsa-miR-204-5p hsa-miR-205-3p hsa-miR-205-5p hsa-miR-206 hsa-miR-20a-5p hsa-miR-20b-5p hsa-miR-21-5p hsa-miR-211-5p hsa-miR-2113
hsa-miR-214-3p hsa-miR-216a-5p hsa-miR-218-5p hsa-miR-221-3p hsa-miR-222-5p hsa-miR-223-5p hsa-miR-2276-3p hsa-miR-2276-5p hsa-miR-23b-5p hsa-miR-25-5p hsa-miR-2682-5p hsa-miR-26a-5p hsa-miR-296-5p hsa-miR-297 hsa-miR-299-3p hsa-miR-29a-3p hsa-miR-29b-3p hsa-miR-29c-3p hsa-miR-301a-3p hsa-miR-301b-3p hsa-miR-302b-3p hsa-miR-302c-5p hsa-miR-302d-3p hsa-miR-3065-5p hsa-miR-30a-5p
hsa-miR-30b-5p hsa-miR-30c-5p hsa-miR-3124-3p hsa-miR-3126-5p hsa-miR-3140-5p hsa-miR-3143 hsa-miR-3144-3p hsa-miR-3162-3p hsa-miR-3163 hsa-miR-3180 hsa-miR-3180-3p hsa-miR-3185 hsa-miR-3196 hsa-miR-3200-5p hsa-miR-320a-3p hsa-miR-324-3p hsa-miR-329-3p hsa-miR-330-3p hsa-miR-331-3p hsa-miR-335-3p hsa-miR-335-5p hsa-miR-338-3p hsa-miR-338-5p hsa-miR-33a-3p hsa-miR-342-5p
hsa-miR-345-3p hsa-miR-34a-3p hsa-miR-34a-5p hsa-miR-34b-3p hsa-miR-34b-5p hsa-miR-34c-3p hsa-miR-34c-5p hsa-miR-3609 hsa-miR-361-5p hsa-miR-362-3p hsa-miR-3621 hsa-miR-363-5p hsa-miR-3646 hsa-miR-3662 hsa-miR-3666 hsa-miR-3672 hsa-miR-3680-3p hsa-miR-3688-5p hsa-miR-369-3p hsa-miR-370-3p hsa-miR-372-3p hsa-miR-373-3p hsa-miR-374a-5p hsa-miR-374b-3p hsa-miR-374b-5p
hsa-miR-375-3p hsa-miR-378a-3p hsa-miR-383-5p hsa-miR-3924 hsa-miR-3941 hsa-miR-3943 hsa-miR-3973 hsa-miR-3978 hsa-miR-409-3p hsa-miR-410-3p hsa-miR-421 hsa-miR-423-3p hsa-miR-424-5p hsa-miR-4255 hsa-miR-4263 hsa-miR-4272 hsa-miR-4284 hsa-miR-4287 hsa-miR-429 hsa-miR-4294 hsa-miR-4295 hsa-miR-4313 hsa-miR-4316 hsa-miR-4318 hsa-miR-4324
hsa-miR-4418 hsa-miR-4438 hsa-miR-4467 hsa-miR-4469 hsa-miR-4474-3p hsa-miR-4483 hsa-miR-4493 hsa-miR-4497 hsa-miR-449a hsa-miR-449b-5p hsa-miR-449c-5p hsa-miR-4504 hsa-miR-451b hsa-miR-4524a-5p hsa-miR-4524b-5p hsa-miR-4533 hsa-miR-454-3p hsa-miR-4638-5p hsa-miR-4649-3p hsa-miR-4667-3p hsa-miR-4678 hsa-miR-4685-3p hsa-miR-4693-5p hsa-miR-4709-5p hsa-miR-4716-5p
hsa-miR-4719 hsa-miR-4732-5p hsa-miR-4735-5p hsa-miR-4743-5p hsa-miR-4753-3p hsa-miR-4754 hsa-miR-4760-3p hsa-miR-4763-3p hsa-miR-4765 hsa-miR-4768-5p hsa-miR-4778-3p hsa-miR-4781-3p hsa-miR-4781-5p hsa-miR-4789-5p hsa-miR-4796-3p hsa-miR-4799-5p hsa-miR-4803 hsa-miR-486-3p hsa-miR-488-3p hsa-miR-495-3p hsa-miR-497-5p hsa-miR-498-5p hsa-miR-5010-3p hsa-miR-503-5p hsa-miR-504-5p
hsa-miR-505-3p hsa-miR-506-5p hsa-miR-509-3-5p hsa-miR-509-5p hsa-miR-512-5p hsa-miR-515-5p hsa-miR-5193 hsa-miR-519a-3p hsa-miR-519b-3p hsa-miR-519c-3p hsa-miR-519d-3p hsa-miR-519e-5p hsa-miR-520a-3p hsa-miR-520g-3p hsa-miR-520h hsa-miR-526b-3p hsa-miR-532-3p hsa-miR-542-3p hsa-miR-544b hsa-miR-548aa hsa-miR-548ah-5p hsa-miR-548ap-3p hsa-miR-548as-3p hsa-miR-548at-3p hsa-miR-548ay-3p
hsa-miR-548az-5p hsa-miR-548c-3p hsa-miR-548l hsa-miR-548m hsa-miR-548t-3p hsa-miR-548t-5p hsa-miR-548u hsa-miR-551b-5p hsa-miR-5586-3p hsa-miR-5590-3p hsa-miR-562 hsa-miR-567 hsa-miR-568 hsa-miR-5682 hsa-miR-5688 hsa-miR-5692a hsa-miR-5692b hsa-miR-5692c hsa-miR-5693 hsa-miR-5694 hsa-miR-5696 hsa-miR-570-3p hsa-miR-574-5p hsa-miR-576-5p hsa-miR-579-3p
hsa-miR-582-5p hsa-miR-590-5p hsa-miR-595 hsa-miR-598-5p hsa-miR-603 hsa-miR-605-3p hsa-miR-606 hsa-miR-607 hsa-miR-610 hsa-miR-6125 hsa-miR-6126 hsa-miR-615-3p hsa-miR-624-3p hsa-miR-630 hsa-miR-637 hsa-miR-642a-5p hsa-miR-646 hsa-miR-6499-3p hsa-miR-6511a-5p hsa-miR-6515-3p hsa-miR-655-3p hsa-miR-658 hsa-miR-660-3p hsa-miR-664a-3p hsa-miR-664b-3p
hsa-miR-670-5p hsa-miR-6721-5p hsa-miR-6722-3p hsa-miR-6722-5p hsa-miR-6741-3p hsa-miR-6745 hsa-miR-6748-5p hsa-miR-6756-5p hsa-miR-6758-3p hsa-miR-6758-5p hsa-miR-6759-5p hsa-miR-6766-5p hsa-miR-6769a-5p hsa-miR-6769b-5p hsa-miR-6770-5p hsa-miR-6777-3p hsa-miR-6793-5p hsa-miR-6806-5p hsa-miR-6808-3p hsa-miR-6808-5p hsa-miR-6809-3p hsa-miR-6812-3p hsa-miR-6816-5p hsa-miR-6817-3p hsa-miR-6818-5p
hsa-miR-6823-5p hsa-miR-6830-3p hsa-miR-6832-5p hsa-miR-6833-3p hsa-miR-6838-5p hsa-miR-6845-3p hsa-miR-6856-5p hsa-miR-6864-3p hsa-miR-6867-3p hsa-miR-6867-5p hsa-miR-6870-3p hsa-miR-6871-3p hsa-miR-6873-3p hsa-miR-6873-5p hsa-miR-6875-5p hsa-miR-6878-3p hsa-miR-6882-3p hsa-miR-6887-3p hsa-miR-6890-3p hsa-miR-6892-3p hsa-miR-6893-5p hsa-miR-7-1-3p hsa-miR-7-2-3p hsa-miR-7108-3p hsa-miR-7108-5p
hsa-miR-7110-3p hsa-miR-7113-3p hsa-miR-7151-3p hsa-miR-7159-5p hsa-miR-7161-5p hsa-miR-7162-3p hsa-miR-718 hsa-miR-744-5p hsa-miR-758-3p hsa-miR-767-5p hsa-miR-769-3p hsa-miR-7849-3p hsa-miR-8055 hsa-miR-8062 hsa-miR-8070 hsa-miR-8485 hsa-miR-875-5p hsa-miR-877-3p hsa-miR-885-5p hsa-miR-891a-3p hsa-miR-892a hsa-miR-9-5p hsa-miR-92a-3p hsa-miR-93-5p hsa-miR-940
hsa-miR-942-3p hsa-miR-95-5p hsa-miR-99a-5p
